Organism: Homo sapiens
Source: DisGeNET, all sources
Class: Disease or Syndrome

Score 0.3 or more (64):
NOD2, IL23R, PTPN2, CCL20, ICAM1, IL1B, TNF, IRF5, FCGR2A, HLA-DRB1, IL10, STAT3, TNFSF15, MST1, IRGM, CARD9, IL7R, CCNY, IL17REL, ADCY7, GNA12, PRDM1, CDH3, DAP, CXCL8,
IL12B, MMP9, MPO, ABCB1, GPR65, MASP2, NKX2-3, CDH1, JAK2, ECM1, HNF4A, RELA, CCR6, SLC11A1, ORMDL3, SLC26A3, LAMB1, IL10RA, IL1R2, RIPK2, SPHK1, HERC2, ARPC2, ICOSLG, CASP3,
DEFA5, CXCR2, IL10RB, PSMG1, IL18RAP, KIF21B, DEFA6, CXCR1, LSP1, LTF, PTGS2, VCAM1, IKZF1, GHRL

Score 0.1 to 0.3 (244):
MUC2, MMP1, FAS, PTGS1, COL18A1, ADRB2, FASLG, IL6, NFKB1, TLR4, ATG16L1, PTPN22, CD40, STAT4, IL27, NOS2, IL2RA, TNFRSF1A, AHR, CD28, FUT2, HLA-DRA, SMAD3, TCF4, TNFAIP3,
IL19, SLC44A4, CFB, ETS1, HLA-DQA1, IL1R1, IL6R, UBE2L3, TNFRSF6B, IL26, ADCY3, DNMT3A, NR5A2, GPR35, IFNGR2, ITGAL, NFATC1, NOTCH1, TYK2, PRRC2A, TNFRSF14, IL18R1, BSN, ZNF365, CDKAL1,
GSDMB, ZMIZ1, BACH2, BLTP1, ZFP90, IFNG-AS1, ACTA2, NR0B1, ALB, APEH, ARSA, MYRF, TMEM258, CAMK2A, CD6, CD14, CDKN2A, CREM, CRP, CTLA4, CYP21A2, DAG1, CELSR3, ERN1, GABPA,
GBA1LP, GCKR, GPR18, HLA-B, HLA-DRB9, HSPA1L, IFNG, IL1A, IL1RN, IL2, IL4, IL9, IL13, IL17A, MPZ, MSH5, MT-CO2, NFE2L2, PLAU, PLCL1, PLCG2, PMP22, PPARG, PRKCB, PRKCQ,
PTGIR, PTPRC, RDX, BRD2, RPS6KB1, ATXN2, SLC22A4, STK11, SUOX, TGFB1, TLR2, TNXB, TP53, VDR, GATD3, KSR1, ASAP2, NR1I2, SKAP2, FIBP, OSMR, CYTH1, ATG5, LITAF, NPEPPS,
SETD1A, KEAP1, SH2B3, TOM1, ACTR1A, GLYAT, TNIP1, PROCR, RGS14, CD226, CIT, CEP43, PKIG, CHP1, SP140, ATXN2L, PARK7, FNDC3A, SBNO2, FNBP1, TBC1D9, RTF1, OTUD3, ADGRL2, CLEC16A,
SLC9A8, CRB1, PNKD, ACAD8, UQCR10, DELEC1, IL22, IBD5, FOXP3, IGF2-AS, SFMBT1, IL23A, HDAC7, DPH5, RTEL1, ERAP1, UBASH3A, CCHCR1, TET2, INTS11, SIRAL2, PPP2R3C, BANK1, RIC8B, INAVA,
THADA, GAL3ST2, TMBIM1, IFIH1, ERAP2, ANKRD55, SLC68A1, SEMA6D, CPEB4, NDFIP1, DUSP16, TSPAN14, MAML2, ZGPAT, NKD1, TRIM15, IL33, ANKRD30A, ZNF300, IL17F, NLRP3, RMI2, ANTXR2, NXPE1, LRRK2,
NRAD1, ZPBP2, RAVER1, ZNF831, RBM45, ADAD1, LINC01620, HORMAD2, PUS10, CMC1, AMZ1, DENND1B, SLC39A11, HIPK1, JAZF1, FAM177A1, LURAP1L, UBAC2, DUSP29, C17orf67, LINC02213, EEF1AKMT2, C1orf141, REL-DT, TEX41,
CARINH, TRAF3IP2-AS1, LINC00598, INS-IGF2, LINC00484, SPMIP7, MSH5-SAPCD1, RTEL1-TNFRSF6B, PITX1-AS1, MMP24OS, LINC01804, LINC01475, LINC01250, LINC00824, LINC01147, LINC00993, LINC02863, CCR5AS, MTCO2P12

Score below 0.1, mostly text-mined (1149):
BCL2 IL18 MBL2 MLH1 MAPK1 CCL11 IL37 IL21 MICA MYO9B DLG5 MYDGF MIR21 MIR31 RUNX3 ESR1 IBD2 JAK1 LCN2 MYD88 IL17D TLR9 MIR155 APC BPI
CTNNB1 GSTM1 IL5 MIF MSH2 MTHFR S100A9 STAT6 SYT1 TLR5 TPMT VIP IBD3 GORASP1 WNK1 GALM AKT1 CD80 CDKN1A CCR5 CLDN7 EGFR HMOX1 IL7 ISG20
KRAS LTA MEFV MMP7 SOD1 SPP1 TAC1 TRBV20OR9-2 TFF3 VEGFA XBP1 MADCAM1 CLDN2 CLDN1 EBI3 NOD1 HPGDS TSLP MIR146A NAT2 CA2 CCN2 CYP3A5 CYP27B1 DMBT1
F5 FGF7 GATA3 GP2 NR3C1 GSTP1 GSTT1 RPSA LEP LGALS3 MGMT MMP10 NFKBIA NFKBIL1 PI3 PLA2G1B PRTN3 PSMD7 CCL2 CXCL5 CXCL12 SLC22A5 STAT1 HSP90B1 TRPV1
TP63 SOCS1 SOCS3 ARHGEF2 RABEPK LANCL1 CCR9 EBNA1BP2 CABIN1 BTNL2 REG4 MTFMT ARMH1 OCLN LINC02605 H3P28 ACP1 ADORA3 BIN1 AQP8 SLC25A20 CAMP CASP1 CD44 CD68
CEACAM5 CREBBP CRHR1 CRK MAPK14 CTF1 CX3CR1 DCC ACE DEFB4A ATN1 S1PR1 F2RL1 FCGR3A FHIT CXCR3 H2AX HGF HIF1A HLA-DQB1 HLA-DRB3 HRAS IL4R IL15 CXCL10
ITGB1 LAMC2 LYZ MICB MIP MUC1 PAEP SERPINA1 PLA2G2A PON1 PPARA MAP2K7 PTGDS PTGER4 PTPN11 S100B CCL25 CX3CL1 SDC1 SELL SFTPD SLC6A4 ST2 TACR1 TIMP1
TLR3 TNFRSF1B CXCR4 AIMP2 CDR3 IL33R CD163 GRAP2 ABCG2 MAGI2 CCL26 AHSA1 CXCR6 TRAF3IP2 IL24 IRAK3 RNF19A POLDIP2 SGSM3 IBD6 GDE1 TREM1 KRT20 RNF186 HAMP
CLEC7A NLRP12 SLCO6A1 LACC1 GSTK1 MIR126 MIR196A2 MIR499A CDKN2B-AS1 CD24 DEFB4B LINC02210-CRHR1 H3P10 NAT1 ADM ADORA2A AFM AGA AGER ALPI APEX1 BIRC2 BIRC3 APOE B2M
CCND1 C4B CALCA CASP9 CAT CBFA2T3 CBR1 CD86 CD34 CDH11 CDX2 CHGA CHI3L1 CISH COL2A1 CRH CYP2B6 CYP2C19 DEFB1 NQO1 EFNA5 EIF4E ELAVL2 ELF3 EPHB2
F2 FAAH FCGR3B FGFR1 FOXO3 FLNB FLT1 FOS GEM GUCA2A GUCA2B GZMB HLA-A HLA-C HLA-DPB1 HLA-G NR4A1 HSPA4 HSP90AA1 HSPD1 TNC IDH1 IL11 IL16 IDO1
INSRR IRAK1 ITGAE ITGAV KDR KIR3DL1 LEPR LGALS4 LPL SMAD7 MDK MDM2 MEP1A MET MLN MMP2 MMP3 MST1R MT-CO1 MTRR MUC3A MUC4 MUC5AC MXI1 MYOD1
NOS3 SLC11A2 ODC1 TNFRSF11B PAK1 PECAM1 PIK3CA PIK3CB PIK3CD PIK3CG PKM PSD PTPRS RAC1 MOK RAG2 OPN1LW REL REG1A S100A1 S100A8 CCL3 CCL5 CCL8 CCL21
CCL24 SFRP1 SFRP2 SLC9A3 SLC15A1 SLPI SOAT1 SOD2 SOX2 STAT5A TAP2 TCF7L2 TCN2 TERT TGFBR2 TLR1 TNFAIP6 TXN XRCC1 YWHAZ PLA2G6 USO1 MBTPS1 EED RIPK1
CFLAR PER3 TCEAL1 CHST2 SEMA3E ABCB6 IFITM3 NXF1 TNFSF13B CORIN RIPK3 CD160 RASSF1 SLC6A14 CARD8 KLRK1 MPRIP SIRT1 SEC14L2 SMUG1 LY96 PANX1 NOX1 IL17B DUOX2
IL20 CUZD1 HSPA14 CRNKL1 TBC1D24 SLC52A1 PAG1 DEFB103B CYP26B1 MEPE SLC12A9 PCBP4 MUC3B ZBP1 BCL2L12 HAVCR2 EGLN2 LRG1 TAGAP DOCK11 MUC17 HT CDAN1 PLB1 MLKL
LINC01193 NPSR1 MIR122 MIR143 MIR145 MIR19A MIR206 MIR214 MIR215 MIR29A DEFB103A MIR196B WG MIR375 MIR146B KLRC4-KLRK1 RAB4B-EGLN2 PSC AOC1 ACACA ACAT2 ACHE ADA PLIN2 ADRA1A
ADRA2A ADRA2B AGT AHSG ALDOB ALPP AMY1A AMY1B AMY1C ANXA1 ANXA2 APBA1 APOA4 APOH AREG ARG1 ARHGDIA ARR3 ARRB2 ASMT ATF3 ATF4 ATOH1 BAX BCKDHA
BCL3 TNFRSF17 BMP7 BRAF BRS3 BUB1B C4A C4BPB CA1 DDR1 CALM1 CALM2 CALM3 CAMK4 CASR RUNX2 CBS KYAT1 KRIT1 CCNE1 CD1A CD19 MS4A1 CD33 CD37
CD38 CD40LG CD47 CD74 CDH13 CDKN2D CFTR CEACAM3 CEACAM7 CHEK1 CHRNA3 CLCN2 CLU CCR1 CCR3 CCR7 CMM CNR1 COL6A1 MAP3K8 COX8A CLDN4 CPOX CRHR2 CRX
CRYGD CRYZ CSF2 CSNK1E VCAN CTBS CXADR CYBA CYP2A6 CYP2C9 CYP2C18 CYP2D6 CYP2E1 CYP3A4 CD55 DAO DAPK1 DECR1 DLD DMD DMRT1 DPEP1 DPP4 DSG2 DUSP1
GPR183 EDNRA EGF EGR1 ELANE ENG ENO1 EPHX1 STX2 ERBB2 ESR2 F3 F9 F12 FABP2 PTK2B FAP FASN FCAR FCGR1A FGF2 FHL2 FKBP5 FPR2 FUT3
FUT4 GH1 GHR GHSR GLB1 GLI1 GNAO1 GNG11 GPR12 GPR15 GPER1 GPR42 FFAR2 MKNK2 GPX1 GPX2 CXCL1 CXCL2 MSH6 GTF2H1 GUCY2C GZMA GZMM H1-0 HCRT
HCRTR1 HDAC1 HIC1 HLA-DOA HLA-DPA1 HLA-DQB2 HLA-DRB4 MR1 HMGB1 HNF4G HNMT HP HPGD AGFG1 HES1 HSD11B2 HSF2 HSPA1A HSPA1B HSPA2 DNAJB1 HTR3A HTR7 IAPP ICAM2
IDUA IFNA1 IFNA13 IFNGR1 IGF1 IGF1R IGF2 IGHA1 IGHG3 IGLL2P IL6ST IL13RA2 IL15RA TNFRSF9 ILK ING1 INPP5D INSR IRAK2 IRF1 IRF4 ITGAM ITGAX ITPA JAK3
JUNB KCNMA1 KCNN1 KCNQ2 KIR2DL1 KIR2DL2 KIR2DS3 KIR2DS4 KLK1 KNG1 KRT1 KRT7 KRT8 LAIR1 STMN1 LCT LGALS1 LGALS3BP LGALS9 LRP6 LRP5 LSAMP CYP4F3 LYN MAD2L1
SMAD2 SMAD4 MAF MAFD1 MAP6 MAZ MCL1 ME1 MGAT5 CD99 MME MMP12 MMP13 MMP14 MNAT1 MPG MSH3 MSI1 MT1A MT-CYB NUDT1 MT-ND4 MTR MUC6 MUTYH
MYC MYCN CEACAM6 NEDD9 NELL1 NEU1 NFATC2 NGF NPR1 NT5E NTF3 NTRK1 OGG1 ORM2 P4HB PRDX1 SERPINE1 PRKN PCNA PDCD1 PDE4A SERPINF1 PF4 PGA5 PGD
SERPINE2 PIK3R1 PLEK PNN POMC PREP PRKAR1A MAPK3 MAPK8 MAPK9 MAP2K2 HTRA1 PSG2 PSMA7 PTEN PTPN4 PTPN6 PTX3 RAD51 RAP1A RARRES2 PLAAT4 UPF1 RNASE2 RNASE3
RNU1-4 RPGR RPLP2 RPS19 S100A12 SAT1 CLEC11A SCNN1B SCNN1G CCL4 CXCL6 SELE SELPLG SETMAR SGK1 SLC1A5 SLC3A2 SLC9A1 SLC16A1 SMO SMPD1 SP1 SPG7 SPN SRC
SST SSTR4 SULT1E1 AURKA TACR2 ADAM17 TAP1 TBXAS1 HNF1B TCF7 ZEB1 TERF2 TFF1 TFF2 TFRC TG TGFA TGFB2 TGM2 TIA1 TIAL1 TIMP3 TJP1 TP73 TPD52L1
TPH1 TPM3 TRAF3 TRAF5 TSC1 TUFM TWIST1 UCP2 NR1H2 VCL VIM VIPR1 BEST1 VWF WAS WNT11 XRCC3 ZAP70 ZBTB16 FZD5 LAP PLA2G7 FZD3 TFPI2 TUSC3
FOSL1 NCOA3 FZD1 FZD4 ULK1 NR0B2 DHX16 PIK3R3 IFITM1 HAT1 GAS7 BECN1 MARCO TNFSF10 TNFRSF11A TNFRSF10C IL36R PROM1 APLN PER2 ARHGEF7 VNN1 SQSTM1 TAX1BP1 TRPA1
PGLYRP1 MAP3K14 PSTPIP1 LATS1 NEURL1 COX7A2L LPAR2 GPR55 UBE4A PPIG ADIPOQ COX5A CYP7B1 NTN1 LY86 ARHGEF6 PCYT1B GAL3ST1 GDF15 TBPL1 CXCL14 CCL4L2 CLOCK ISG15 DCAF1
BMS1 ELMO1 P2RY14 SLC23A1 NR1I3 NR1H4 NR1D2 IL18BP MUC12 ACTR3 NAMPT PDZK1IP1 LPAR6 TNK2 TRIM13 DDX39A GDF11 POP7 CDK2AP2 STUB1 TRAIP TLR6 KLF2 CITED2 TUBA1B
NDRG1 YAP1 PRMT5 CLEC10A FBLN5 SLC35A1 CXCL13 TXNIP KHDRBS1 PLK2 NEK6 CCL27 SUB1 PRDX3 MAPRE2 LILRB4 ADAMTS13 RPP14 POPDC1 FAM107A WIF1 AKAP13 PADI2 STK38 MGLL
BAHD1 MAPRE1 ATF6 ACSBG1 MLC1 FKBP15 NCAPD3 MACF1 ZNF281 PADI4 CCNDBP1 AMACR NUP62 DNAJB5 PART1 TRIM58 CHMP2B RIBC2 RNU1-1 NSG1 B3GAT1 BBC3 CPAMD8 NAAA IL17C
PDCD4 RABGEF1 STK39 IGHV3OR16-7 IGHV3-69-1 IGHD3-10 IGHD3-9 LAMTOR2 DBNL CLEC2D CD274 RMC1 MDFIC TBX21 SLC40A1 CD209 RRM2B CD207 F11R CLEC4A ASCC1 DERL2 ANGPTL4 DCTN4 AADAT
CLDN18 NT5C3A TLR7 TLR8 CHST15 POP5 TRPV2 MAGEC2 ISYNA1 CHMP5 NCKIPSD LARS1 SF3B6 TM6SF2 S1PR5 P2RY13 BRWD1 TERF2IP TOLLIP SMOX RBM47 DDIT4 UGT1A7 UGT1A1 IL17RD
AFTPH NXPE4 BEST2 CASZ1 MKS1 MARCHF1 RAVER2 IMPACT IL17RB FERMT1 ST6GALNAC1 SELENOS LANCL2 NSFL1C KYAT3 PARD3 PANX2 MUC13 SUCNR1 LGALS14 ANKS1B LXN CHPT1 ACKR3 AKR1B10
TIGAR LYRM4 SLURP1 AICDA SCYL1 RPTOR CGN MIB1 KIAA1614 ZNF410 CXCL16 ZNF77 ACE2 TRPV4 GNB4 IGAN1 LDAH SLC22A23 FAM217B ABCG5 ARHGEF28 HHIP NUCKS1 IL25 PINK1
ZNF649 ATG9A MMP28 FSD1 RNF128 MUL1 CAMKMT HDAC11 DHDDS PROSER1 MPIG6B ANP32E MED25 ARHGAP24 ITCH FSD1L MAGT1 RPAIN TUBB6 IL17RC MFSD2A ATAD1 GGTLC1 REEP6 EGLN3
CAVIN3 AZIN2 CYGB MARCHF3 FCRL3 EXOC3-AS1 EARS2 SNX20 SGPP2 TAAR1 DEFB104A IL34 YDJC COMMD1 GPBAR1 ASPRV1 MARVELD2 CBLL2 SLC5A8 TRPV3 DNAJB1P1 PLBD2 NLRP7 APOBEC3A MUC20
USP12 TCERG1L BMP6P1 H19 CCDC88B OR10A4 CELIAC2 BRINP3 GADL1 NDUFS7 RTL1 CCL4L1 LOC390714 DUOXA2 MIR106A MIR137 MIR141 MIR142 MIR150 MIR184 MIR192 MIR193A MIR195 MIR200B MIR200C
MIR223 MIR26B MIR34B MIR34C HCG23 CALHM6 XRCC6P5 MIR372 RBMXL1 MIR422A DEFB104B MIR429 MIR448 MIR449A MIR323B MIR490 MIR495 H3P16 NORAD CXADRP1 H3P37 MSMP MIR551B MIR629 MIR650
MUC5B D2HGDH HPP1 IBD22 IBD24 IBD26 LINC00994 H3C9P MIR4728 HIF1A-AS2 APOBEC3A_B LOC102723407 LOC102724197 LOC102724560 LOC102724971 TPTEP2-CSNK1E PERCC1 LOC105379528 CST12P LOC107987479 LOC110806262 H3P13 H3P8 H3P40

Disease: Ulcerative Colitis
UMLS: C0009324
